Organism: Rattus norvegicus
Source: miEAA, GO Annotations indirect mature

microRNAs (4):
rno-miR-181a-5p, rno-miR-214-3p, rno-miR-218a-5p, rno-miR-30b-5p

microRNA set: branching involved in salivary gland morphogenesis (GO:0060445)
